Gene set: COASY protein-associated neurodegeneration ORPHA:397725
Species: Homo sapiens
Database: Enrichr library Orphanet Augmented 2021
Set type: genes associated with a disease
Resource: http://www.orphadata.org/

Genes (101):
- AAMP (angio associated migratory cell protein)
- ACD (ACD shelterin complex subunit and telomerase recruitment factor)
- ADRM1 (ADRM1 26S proteasome ubiquitin receptor)
- ALDOA (aldolase, fructose-bisphosphate A)
- ALG3 (ALG3 alpha-1,3- mannosyltransferase)
- APEH (acylaminoacyl-peptide hydrolase)
- APRT (adenine phosphoribosyltransferase)
- ARF1 (ARF GTPase 1)
- ARHGDIA (Rho GDP dissociation inhibitor alpha)
- AUP1 (AUP1 lipid droplet regulating VLDL assembly factor)
- BANF1 (barrier to autointegration nuclear assembly factor 1)
- BCKDK (branched chain keto acid dehydrogenase kinase)
- CCDC124 (coiled-coil domain containing 124)
- CCDC86 (coiled-coil domain containing 86)
- CDK2AP2 (cyclin dependent kinase 2 associated protein 2)
- CHERP (calcium homeostasis endoplasmic reticulum protein)
- CHMP1A (charged multivesicular body protein 1A)
- CLPP (caseinolytic mitochondrial matrix peptidase proteolytic subunit)
- COASY (Coenzyme A synthase)
- COPE (coat protein complex I subunit epsilon)
- CYC1 (cytochrome c1)
- DDX41 (DEAD-box helicase 41)
- DUS1L (dihydrouridine synthase 1 like)
- EIF5A (eukaryotic translation initiation factor 5A)
- ERAL1 (Era like 12S mitochondrial rRNA chaperone 1)
- EXOSC5 (exosome component 5)
- FAM174C (family with sequence similarity 174 member C)
- FARSA (phenylalanyl-tRNA synthetase subunit alpha)
- FBXL6 (F-box and leucine rich repeat protein 6)
- FPGS (folylpolyglutamate synthase)
- GFUS (GDP-L-fucose synthase)
- GPAA1 (glycosylphosphatidylinositol anchor attachment 1)
- GPS1 (G protein pathway suppressor 1)
- GSS (glutathione synthetase)
- GTF3C5 (general transcription factor IIIC subunit 5)
- HSPBP1 (HSPA (Hsp70) binding protein 1)
- IFRD2 (interferon related developmental regulator 2)
- LMAN2 (lectin, mannose binding 2)
- LYPLA2 (lysophospholipase 2)
- MCRS1 (microspherule protein 1)
- MDH2 (malate dehydrogenase 2)
- METTL26 (methyltransferase like 26)
- MLF2 (myeloid leukemia factor 2)
- MLST8 (MTOR associated protein MLST8)
- MOSPD3 (motile sperm domain containing 3)
- MRPL12 (mitochondrial ribosomal protein L12)
- MRPL2 (mitochondrial ribosomal protein L2)
- MRPL28 (mitochondrial ribosomal protein L28)
- MRPL38 (mitochondrial ribosomal protein L38)
- MRPL4 (mitochondrial ribosomal protein L4)
- MRPS2 (mitochondrial ribosomal protein S2)
- MRPS34 (mitochondrial ribosomal protein S34)
- NCLN (nicalin)
- NDOR1 (NADPH dependent diflavin oxidoreductase 1)
- NOC4L (nucleolar complex associated 4 homolog)
- PFN1 (profilin 1)
- POLR2E (RNA polymerase II, I and III subunit E)
- PPP1CA (protein phosphatase 1 catalytic subunit alpha)
- PPP4C (protein phosphatase 4 catalytic subunit)
- PRCC (proline rich mitotic checkpoint control factor)
- PREB (prolactin regulatory element binding)
- PRKCSH (PRKCSH beta subunit of glucosidase II)
- PTGES2 (prostaglandin E synthase 2)
- PUF60 (poly(U) binding splicing factor 60)
- RAB1B (RAB1B, member RAS oncogene family)
- RAD23A (RAD23 nucleotide excision repair protein A)
- RBM42 (RNA binding motif protein 42)
- REEP4 (receptor accessory protein 4)
- RHOT2 (ras homolog family member T2)
- RNF167 (ring finger protein 167)
- RNF26 (ring finger protein 26)
- RPL8 (ribosomal protein L8)
- RPUSD1 (RNA pseudouridine synthase domain containing 1)
- SARS2 (seryl-tRNA synthetase 2, mitochondrial)
- SCAMP3 (secretory carrier membrane protein 3)
- SF3B4 (splicing factor 3b subunit 4)
- SGTA (small glutamine rich tetratricopeptide repeat co-chaperone alpha)
- SIRT6 (sirtuin 6)
- SLC25A1 (solute carrier family 25 member 1)
- SLC52A2 (solute carrier family 52 member 2)
- SNAPC2 (small nuclear RNA activating complex polypeptide 2)
- SNRPA (small nuclear ribonucleoprotein polypeptide A)
- SNRPB (small nuclear ribonucleoprotein polypeptides B and B1)
- SSNA1 (SS nuclear autoantigen 1)
- STRA13
- TBL3 (transducin beta like 3)
- THAP4 (THAP domain containing 4)
- THOC6 (THO complex subunit 6)
- TMEM161A (transmembrane protein 161A)
- TMEM214 (transmembrane protein 214)
- TMUB1 (transmembrane and ubiquitin like domain containing 1)
- TRAF7 (TNF receptor associated factor 7)
- TRAPPC1 (trafficking protein particle complex subunit 1)
- TRMT1 (tRNA methyltransferase 1)
- TUFM (Tu translation elongation factor, mitochondrial)
- TUT1 (terminal uridylyl transferase 1, U6 snRNA-specific)
- UQCRC1 (ubiquinol-cytochrome c reductase core protein 1)
- URM1 (ubiquitin related modifier 1)
- WDR18 (WD repeat domain 18)
- YDJC (YdjC chitooligosaccharide deacetylase homolog)
- ZDHHC12 (zDHHC palmitoyltransferase 12)
